Organism: Homo sapiens
Source: UniBind robust binding sites (part 3 of 8)
Method: ChIP-seq peaks with a well-placed motif match, within 1000 bases of a transcription start site; from most of the collection's experiments

Genes with a site, most supported first, continued:
AC008738.1, ENSG00000221857, FXYD1, ENSG00000279619, SDHAF1, TBCB, ZNF461, ZNF567, ENSG00000225975, ZNF420, AC010632.1, ZNF527, ZNF570, ZNF569, YIF1B, ENSG00000290031, ZFP36, EID2B, AC011500.3, PSMC4, ZNF780A, AC005614.1, ENSG00000269749, AXL, ENSG00000255730,
CEACAM21, ERF, ENSG00000268643, ETHE1, PLAUR, ZNF283, ZNF45, ZNF155, ZNF223, ENSG00000267173, ZNF285, ZNF180, PVR, CLASRP, ENSG00000267348, PPP1R37, POLR1G, SLC1A5, LOC124904731, CCDC9, AC008532.1, NOP53, CARD8-AS1, GRWD1, CYTH2,
LOC105372430, GYS1, RUVBL2, PIH1D1, ALDH16A1, BCL2L12, IRF3, PNKP, NUP62, VRK3, ZNF473, AC008655.2, JOSD2, ZNF649, ZNF841, ZNF616, ZNF83, LOC122539214, ZNF320, ZNF677, ENSG00000269842, CNOT3, LAIR1, LENG9, PPP6R1,
RPL28, ISOC2, ZNF628, ENSG00000269859, ZNF579, ZNF471, ZNF772, ENSG00000268163, ENSG00000268266, ZNF550, ZNF211, ZNF552, ZNF256, ZNF8-ERVK3-1, ZNF8-DT, ZNF8, ZNF446, AC012313.7, SLC27A5, ZBTB45, CHMP2A, MZF1, LOC105373390, U91324.1, ITGB1BP1,
IAH1, ADAM17, ENSG00000271855, AC010969.1, NOL10, RN7SL832P, FLJ33534, CIMIP5, SLC66A3, LDAH, AC010872.2, ENSG00000234946, CENPO, PTRHD1, ASXL2, ENSG00000286707, ZNF513, PPM1G, FNDC4, CCDC121, GPN1, ENSG00000277035, FOSL2, PPP1CB, DPY30,
ENSG00000288937, SLC30A6, LINC01126, SIX2, PRKCE, EPCAM, ENSG00000234690, LOC105374593, MTIF2, ENSG00000212978, DEMA1, XPO1, B3GNT2, UGP2, AFTPH, ENSG00000260101, RAB1A, ACTR2, CNRIP1, NFU1, MXD1, PCBP1, MCEE, MPHOSPH10, ZNF638,
CCT7, DUSP11, TET3, LBX2, LBX2-AS1, AC005041.3, AC104135.1, MRPL19, LINC01964, USP39, ENSG00000229498, IMMT, AC009309.1, AQP7B, LOC100133920, COX5B, LOC124907871, PAX8, SLC35F5, TMEM37, TSN, AMMECR1L, SMPD4BP, MZT2A, CCNT2,
ENSG00000224043, RAB3GAP1, UBXN4, AC078882.1, STAM2, AC079790.2, PKP4, CCDC148, ENSG00000270893, MARCHF7, AC009961.1, IFIH1, SCN1A, ENSG00000289296, CIRSR, SCRN3, AC010894.3, AGPS, AGPS-DT, IFT70A, ENSG00000237298, AC093911.1, ZC3H15, WDR75, ENSG00000288866,
AKAP19, GLS, STAT4-AS1, DNAH7, COQ10B, SPATS2L, CLK1, TRAK2, FZD7, AC069148.1, METTL21A, RPE, LANCL1, ENSG00000289002, SMARCAL1, ENSG00000235042, CXCR2, PNKD, TMBIM1, CTDSP1, ABCB6, STK16, GLB1L, DNAJB2, EPHA4,
AC079834.2, CUL3, TRIP12, FBXO36, NUCLEOLIN, TRPM8, AC084030.1, HDLBP, AL034548.1, ZCCHC3, FAM110A, SIRPB2, IDH3B, ENSG00000228293, DNAAF9, ADISSP, SPEF1, CDC25B, ENSG00000274949, SLC23A2, SHLD1, ENSG00000182621, ZNF133, DZANK1, POLR3F,
SMIM26, ENSG00000284776, RIN2, LOC124904963, LINC00656, ENSG00000279164, LINC01431, CST9, ENSG00000175170, BCL2L1, PDRG1, MAPRE1, EFCAB8, CDK5RAP1, ENSG00000288878, ACTL10, AL121906.1, RALY, RALY-AS1, DYNLRB1, ENSG00000235214, EIF6, UQCC1, CEP250, SPAG4,
DLGAP4, MROH8, RPN2, CTNNBL1, LBP, DHX35, ENSG00000261431, AL023803.3, PLCG1, Z98752.1, IFT52, Z98752.4, JPH2, HNF4A-AS1, PKIG, CCN5, SYS1-DBNDD2, PLTP, ZNFX1, ZFAS1, SNORD12C, ENSG00000274760, ENSG00000277830, SLC9A8, NFATC2,
ENSG00000199218, RGS19, OPRL1, ADAMTS1, KRTAP25-1, IFNAR1, ENSG00000289238, DNAJC28, ITSN1, CRYZL1, PIGP, VPS26C, AP001412.1, DYRK1A, AP001437.1, AP001437.2, ETS2, WDR4, AP001053.1, RRP1, ENSG00000288593, ENSG00000288842, AC007666.2, ATP6V1E1, MIR3198-1,
ESS2, SLC25A1, PPIL2, CHCHD10, GGT5, SNRPD3, GGT1, KIAA1671, ENSG00000230051, AP1B1, ENSG00000290778, ZMAT5, UQCR10, PES1, SMTN, RNF185, ENSG00000236054, APOL4, MYH9, CACNG2, ENSG00000234688, GGA1, POLR2F, C22orf23, ENSG00000291015,
DDX17, MIEF1, RPS19BP1, SLC25A17, RBX1, MIR1281, L3MBTL2, RANGAP1, PHF5A, SREBF2, SMDT1, LOC101927344, SCUBE1-AS1, SAMM50, AL008718.2, SIRAL2, LOC730668, ENSG00000235159, ENSG00000289044, MIR3667HG, ZBED4, SCO2, AC000050.1, EGOT, ENSG00000227110,
JAGN1, IL17RC, ENSG00000288550, TAMM41, TOP2B, MIR4442, NGLY1, OXSM, CMC1, AZI2, ZCWPW2, DYNC1LI1, GOLGA4-AS1, PLCD1, EXOG, ZBTB47, ABHD5, KIAA1143, CCDC12, TREX1, IP6K2, PRKAR2A, PRKAR2A-AS1, ARIH2, ARIH2OS,
NDUFAF3, DALRD3, MIR191, IMPDH2, AC137630.3, QARS1, CCDC71, AMIGO3, MIR5787, IFRD2, HYAL3, NAA80, HYAL2, ABHD14B, RPL29, ALAS1, TWF2-DT, TWF2, RFT1, SELENOK, ENSG00000289063, ARHGEF3, APPL1, HESX1, DENND6A,
DENND6A-DT, ABHD6, RPP14, HTD2, KCTD6, FHIT, PTPRG, FRMD4B, ENSG00000270562, ENSG00000242741, CHMP2B, LOC128031834, AC021660.4, SENP7, TRMT10C, PCNP, SLC9C1, LINC02044, BOC, SPICE1, ENSG00000285943, USF3, AC108693.2, QTRT2, CCDC191,
TMEM39A, CFAP91, ENSG00000285585, NDUFB4, PDIA5, ADCY5, LOC105374088, KLF15, RUVBL1, ACAD9, ACAD9-DT, MBD4, IFT122, PLXND1, ATP2C1, NCK1, NCK1-DT, PIK3CB, MRPS22, ZBTB38, ATR, ENSG00000244668, ENSG00000289005, AADAC, LINC02029,
LINC00881, ENSG00000289409, LXN, RNU2-31P, IL12A, LRRC31, TBL1XR1, MFN1, NDUFB5, MRPL47, ENSG00000288698, DNAJC19, ABCF3, EIF4G1, EPHB3, VPS8, TMEM41A, TMEM41A-DT, SENP2, TRA2B, RFC4, ENSG00000289331, ENSG00000290021, LPP, LPP-AS2,
MIR28, IL1RAP, HES1, LSG1, XXYLT1, TFRC, RPL35A, ZNF141, AC079140.6, CTBP1, CTBP1-DT, ZFYVE28, CFAP99, HTT, HTT-AS, FBXL5, LAP3, PACRGL, PGCKA1, TLR6, LIAS, RPL9, UBE2K, N4BP2, ENSG00000205794,
APBB2, TMEM33, ENSG00000249771, LOC105374428, CNGA1, ENSG00000288695, CLOCK, ENSG00000272969, CEP135, ANKRD17-DT, CCNG2, LINC00989, HNRNPDL, SEC31A, THAP9, THAP9-AS1, HELQ, MRPS18C, ARHGAP24, AC108516.1, RPL31P24, EMCN, BANK1, CISD2, ELOVL6,
AP1AR, ENSG00000260526, ENSG00000291201, ANKRD50, INTU, ELMOD2, USP38-DT, AC097372.1, ARFIP1, TIGD4, RAPGEF2, HPF1, ENSG00000198948, ENSG00000288728, SAP30, SPCS3, SPCS3-AS1, ENSG00000289149, AC084871.1, ENSG00000249742, FRG1, FRG1-DT, NSUN2, SRD5A1, ENSG00000250106,
AMACR, ENSG00000289791, SKP2, OSMR, ENSG00000249740, ENSG00000289699, FBXO4, GHR, SELENOP, AC008875.1, MRPS30, MRPS30-DT, ENSG00000285831, NDUFS4, ARL15, ENSG00000288957, AC008914.1, RAB3C, SMIM15, ENSG00000251279, ZSWIM6, ENSG00000288936, LRRC70, SREK1, AC025442.1,
PIK3R1, AC093523.1, CCNB1, CDK7, BDP1, TNPO1, ANKRA2, UTP15, HMGCR, AC008897.2, POLK, ZFYVE16, ENSG00000289317, MSH3, DHFR, CKMT2, RPS23, ENSG00000205464, COX7C, MEF2C-AS1, ARB2A, ARB2A-DT, GLRX, AC104123.1, ERAP2,
LNPEP, RGMB, RGMB-AS1, FAM174A, FAM174A-DT, FBXL17, ENSG00000286503, MAN2A1, ENSG00000271849, TSLP, STARD4, STARD4-AS1, APC, ATG12, AP3S1, DTWD2, TNFAIP8, LOX, ENSG00000251680, RAPGEF6, FNIP1, ENSG00000273217, ENSG00000279584, RAD50, ZCCHC10,
ENSG00000287054, PCBD2, ENSG00000279799, HNRNPA0, MATR3, LOC124900193, MIR6831, RPL36P11, IK, NDUFA2, MIR3655, HARS2, HARS1, PCDH1, FGF1, RBM27, HMGXB3, PDGFRB, ENSG00000286331, IRGM, ZNF300P1, GM2A, ATOX1, MFAP3, FAM114A2,
THG1L, TTC1, PWWP2A, ENSG00000270612, CCNG1, ENSG00000254186, ENSG00000288615, RPL26L1, RPL26L1-AS1, BOD1, ENSG00000248929, RNF44, B4GALT7, CANX, RACK1, TRIM52, HUS1B, SERPINB1, MIR4645, ENSG00000230438, TUBB2A, AL138831.2, ENSG00000288904, PRP4K, AL138831.1,
AL136309.4, RREB1, ENSG00000238221, ENSG00000219375, TMEM14B, TMEM14B-DT, ENSG00000272162, ENSG00000271888, MYLIP, LNC-LBCS, E2F3, GMNN, H4C2, H2BC6, H2BC8, H2AC8, H4C8, ENSG00000289447, H3C9P, BTN2A1, H2BC15, H2AC15, ENSG00000225173, TRIM27, AL645939.4,
AL645939.5, TRIM26, TRIM39, HCG18, LINC02569, ATAT1, HCG20, SNORD84, ABHD16A, ZBTB12, ENSG00000244255, PBX2, NOTCH4, ITPR3, HMGA1, SNRPC, TAF11, ARMC12, ENSG00000232909, SRPK1, TBC1D22B, TMEM217, TMEM217B, ZFAND3-DT, FOXP4-AS1,
TFEB, TOMM6, MRPS10, SRF, SLC29A1, SUPT3H, ZNF451, SMAP1, SH3BGRL2, BCKDHB, CYB5R4, SNHG5, RNGTT, ENSG00000280277, ENSG00000289931, PNISR, ATG5, PDSS2, SEC63, FIG4, AK9, WASF1, CDC40, LOC105377940, HDAC2,
ENSG00000228624, GOPC, ASF1A, FAM184A, SERINC1, ENSG00000279114, SLC18B1, RPS12, TNFAIP3, ENSG00000237499, LINC01625, VTA1, NMBR, HIVEP2, AL138916.1, ENSG00000289851, UST, PPIL4, NUP43, LRP11, ENSG00000216621, ESR1, TFB1M, SERAC1, GTF2H5,
TMEM181, ACAT2, SOD2-OT1, SOD2, ENSG00000287656, Z97205.1, ENSG00000226445, LINC00574, LINC00242, ENSG00000288792, FOXK1, AP5Z1, RBAK, RBAK-RBAKDN, EIF2AK1, USP42, ARL4A, SP4, ENSG00000290069, AVL9, AC006960.3, SFRP4, CFAP144P1, ENSG00000188185, MRPL32,
STK17A, DDX56, FASTKD4, AC004870.2, DDC, RABGEF1, AC027644.3, SBDS, EIF4H, RCC1L, HSPB1, TMEM243, CFAP69, ENSG00000289836, FZD1, ANKIB1, KRIT1, ENSG00000285953, ENSG00000289027, ZKSCAN5, ZNF655, ENSG00000272647, TRAPPC14, PPP1R35, PPP1R35-AS1,
MOSPD3, MIR6875, ATXN7L1, CTB-30L5.1, BCAP29, AC004839.2, CBLL1, CBLL1-AS1, RNA5SP237, IQUB, POT1, ENSG00000224897, MEST, CHCHD3, UBN2, BRAF, AGK-DT, CASP2, ENSG00000231840, TCAF1, LOC728743, ABCF2, ABCF2-H2BK1, AC074257.1, RBM33,
RBM33-DT, AC009403.2, CLDN23, MSRA, ENSG00000260093, AC034111.2, RP1L1, CTSB, FGL1, REEP4, CCAR2, TNFRSF10D, MIR6876, AC011726.3, ADRA1A, TRIM35, PPP2CB, PLPBP, BAG4, LSM1, VDAC3, MCM4, PRKDC, RP1, TGS1,
TMEM68, RPS20, SNORD54, ENSG00000253603, YTHDF3, ENSG00000270673, AC084082.1, VCPIP1, C8orf44-SGK3, LY96, E2F5, RBIS, CA2, ENSG00000253549, RMDN1, NBN, TMEM64, RPL19P14, RRM2B, ENSG00000246263, SLC25A32, DCAF13, EMC2, SYBU, ENSG00000248050,
NTAQ1, NDUFB9, TATDN1, MTSS1, ZNF572, ENSG00000229140, PHF20L1, LOC124900268, MINCR, PUF60, ENSG00000287222, SLC33A2, ZNF34, COMMD5, LOC124902108, RFX3, ENSG00000288963, CDC37L1, CDC37L1-DT, RCL1, BRD10, MIR4665, UHRF2, FREM1, AL512643.2,
MTAP, ENSG00000264545, TUBB8P1, SUGT1P1, ENSG00000231991, UBAP2, RN7SKP114, ENSG00000288949, SIGMAR1, GALT, ENSG00000258728, CCDC107, RMRP, SPAAR, TMC1, NMRK1, OSTF1, AL353743.2, KIF27P2, GAS1RR, ENSG00000289123, AL158071.5, IPPK, LOC158434, TSTD2,
NCBP1, TBC1D2, MSANTD3, ZNF189, MRPL50, SMC2, RAD23B, CTNNAL1, TMEM245, PTGR1, SNX30-DT, TEX48, TRIM32, ASTN2, RAB14, DAB2IP, ZBTB6, ZBTB26, MIR181A2HG, GAPVD1, ENSG00000229582, SLC2A8, NIBAN2, MIR4672, NAIF1,
URM1, DYNC2I2, GPR107, ENSG00000289226, FUBP3, TSC1, BRD3OS, RNU6ATAC, TRAF2, MIR4479, ENSG00000169093, CD99, PNPLA4, ENSG00000285679, MID1, AC079171.1, VEGFD, CA5BP1, SYAP1, SCML1, SH3KBP1, AL807740.1, ACOT9, EIF2S3, GK,
ENSG00000236751, NDUFB11, RBM10, ARAF, ENSG00000289890, WDR13, OTUD5, ENSG00000288908, GRIPAP1, WDR45, HUWE1, ZMYM3, TAF1, XIST, ENSG00000278039, ATP7A, ENSG00000248503, TRMT2B, ZMAT1, RTL9, UPF3B, MCTS1, ZDHHC9, ENOX2, ENSG00000228089,
MMGT1, RBMX, LINC00632, FAM87B, ENSG00000290784, PERM1, AL645608.1, ATAD3A, GNB1, TNFRSF14, WRAP73, PLEKHG5, CAMTA1, RPL37P9, ERRFI1, ENSG00000238290, AL928921.1, AL354956.1, DFFA, PEX14, FBXO6, CLCN6, PLOD1, ENSG00000226166, TMEM51,
TMEM51-AS1, SLC25A34, ENSG00000237938, UQCRHL, SPEN, SPEN-AS1, NECAP2, NBPF1, CROCCP2, MFAP2, AL049569.1, KLHDC7A, ENSG00000225478, TMCO4, PINK1, MIR6084, CDC42, ASAP3, ID3, FUCA1, ENSG00000284657, ZNF593, C1orf232, CEP85, RPS6KA1,
GPATCH3, TENT5B, SESN2, ENSG00000229388, GMEB1, AL009181.1, MATN1-AS1, LAPTM5, SDC3, SNRNP40, ZCCHC17, TMEM39B, AL445248.1, KPNA6, CCDC28B, IQCC, ENSG00000224066, HDAC1, AZIN2, ZMYM4, PSMB2, COL8A2, MAP7D1, SNORA63C, GNL2,
AL513220.1, AIRIM, MTF1, INPP5B, AL390839.2, RNA5SP44, TRIT1, LOC100128362, AL391730.2, SCMH1, AC093151.8, ENSG00000287587, ENSG00000288955, SLC2A1, SLC2A1-DT, EBNA1BP2, CFAP57, MIR6733, ELOVL1, ENSG00000288772, HYI, HYI-AS1, KDM4A, ENSG00000284989, ENSG00000236200,
ST3GAL3, B4GALT2, ERI3, RNU5F-1, KIF2C, MUTYH, TOE1, NASP, ENSG00000289407, TMEM69, POMGNT1, RAD54L, NSUN4, MKNK1, SPATA6, CDKN2C, NRDC, RN7SL788P, ENSG00000230953, ECHDC2, MAGOH, MAGOH-DT, ACOT11, FAM151A, ENSG00000199831,
PRKAA2, NFIA-AS2, PATJ, ENSG00000234784, SERBP1, CTH, ZRANB2, ZRANB2-DT, ENSG00000224493, PIGK, ENSG00000289212, MIGA1, RNA5SP21, GIPC2, AC104454.2, SPATA1, SYDE2, SH3GLB1, CLCA4-AS1, RN7SKP272, ENSG00000225446, LINC02609, BTBD8, ARHGAP29-AS1, AC118469.2,
ENSG00000235501, PTBP2, ENSG00000288810, DBT, ENSG00000230287, RTCA, ENSG00000224616, CDC14A, NTNG1, ENSG00000227832, CFAP276, PSRC1, ATXN7L2, GNAT2, EPS8L3, KCNC4, KCNC4-DT, LRIF1, AL360270.3, ENSG00000261595, TRIM33, NRAS, TRIM45, TENT5C, TENT5C-DT,
HMGCS2, SRGAP2C, RUMY2, AL592494.1, RNVU1-23, RNVU1-28, RNVU1-31, PDZK1, POLR3C, RNF115, PIAS3, PEX11B, GNRHR2, AC243547.2, TXNIP, PRKAB2, ENSG00000180867, AC242426.2, AC241644.1, RNVU1-7, RNVU1-3, OTUD7B, C1orf54, ENSG00000253047, AL590133.1,
S100A3, CREB3L4, JTB, JTB-DT, ATP8B2, ADAR, PBXIP1, MUC1, RUSC1, RUSC1-AS1, ENSG00000223503, SYT11, RIT1, UBQLN4, GPATCH4, METTL25B, ISG20L2, HDGF, ENSG00000287040, PIGM, ARHGAP30, B4GALT3, AL831711.1, HSPA6, FCRLA,
DUSP12, UHMK1, AL356441.1, MGST3, RPS13P1, MPZL1, ADCY10, KIFAP3, LOC124900454, RABGAP1L-AS1, ENSG00000224968, CRYZL2P-SEC16B, AXDND1, ENSG00000230124, RGS16, DHX9, LAMC1, RNF2, IVNS1ABP, ENSG00000273004, UCHL5, GLRX2, CFH, ENSG00000289697, RNPEP,
CYB5R1, TMEM183A, PRELP, ENSG00000226330, DSTYK, NUAK2, CDK18, PM20D1, ENSG00000259815, C1orf74, ENSG00000288738, NEK2, PPP2R5A, PACC1, NENF, LOC105372906, GPATCH2, SPATA17, ENSG00000228536, MIR194-1, RAB3GAP2, MTARC2, HLX, HLX-AS1, LINC02817,
AL513314.1, BROX, AIDA, SEPTIN7P13, ENSG00000291068, ENSG00000229400, DNAH14, TMEM63A, ENSG00000270598, ACBD3, PARP1, COQ8A, IBA57, TRIM11, CCSAP, TTC13, ARV1, GNPAT, FSAF1, DISC1, COA6, COA6-AS1, LINC01354, ENSG00000288760, AL161640.2,
IRF2BP2, ENSG00000258082, LYST, LGALS8, KMO, AL591686.1, AL662889.1, ZBTB18, ENSG00000289055, ENSG00000279774, ENSG00000286747, LINC02897, LINC00705, AKR1C3, AL355303.1, ENSG00000242147, DHTKD1, RNU6ATAC39P, OPTN, CCDC3, ENSG00000289266, PTER, HACD1, AC069023.1, MIR1915,
DNAJC1, MSRB2, ENSG00000286924, LINC01516, PDSS1, SELENOOLP, ENSG00000279212, ABI1, ANKRD26, WAC, ENSG00000254635, SVIL-AS1, LOC105376473, SVIL, ZEB1-AS1, LOC124906892, ARHGAP12, EPC1, CCDC7, ENSG00000286409, ZNF487, MAPK8, PRKG1-AS1, DKK1, ENSG00000270541,
ZWINT, LOC124902546, ANK3, LOC107984236, CABCOCO1, ADO, JMJD1C, REEP3, SIRT1, SLC25A16, AL359844.1, KIFBP, CDH23, DNAJB12, P4HA1, NUDT13, USP54, CAMK2G, DUSP13B, AC010997.3, NUTM2B-AS1, LOC642361, ANXA11, SH2D4B, CCSER2,
ENSG00000271880, AL136982.7, AL138767.2, RNLS, ENSG00000289952, ENSG00000237205, ACTA2-AS1, FGFBP3, KIF11, ZNF518A, AC021037.1, FRAT2, ENSG00000225850, AL355490.2, ZDHHC16, EXOSC1, PI4K2A, AVPI1, ZFYVE27, HPS1, HPS1-AS1, ENSG00000289758, CWF19L1, OLMALINC, ENSG00000289301,
SLF2, AL138762.1, PDZD7, FBXL15, CNNM2, LOC107984265, NT5C2, PDCD11, ATP5MK, MIR4482, ADD3-AS1, MIR4680, EMX2, RAB11FIP2, CASC2, LINC02944, EIF3A, ENSG00000289126, SFXN4, INPP5F, AL391425.1, ATE1, ENSG00000226864, TACC2, RNU6-728P,
C10orf88, AL589787.2, PTPRE, MGMT, BNIP3, AL451069.2, ENSG00000226900, RIC8A, IFITM1, SIGIRR, IRF7, AP006621.4, CRACR2B, AC051649.1, LSP1, KCNQ1OT1, CARS1, AC108448.3, ART5, NUP98, RHOG, RRM1, TRIM21, ENSG00000291144, TRIM6,
TRIM34, TRIM5, FHIP1B, CNGA4, CAVIN3, TRIM3, TAF10, AC107884.2, TRIM66, RPL27A, DENND5A, CTR9, ENSG00000255400, ENSG00000255018, BMAL1, ENSG00000290083, BTBD10, AC021269.3, FAR1, PSMA1, ENSG00000256206, AC087379.2, RPS13, TSG101, ENSG00000289499,
TMEM86A, E2F8, ENSG00000279266, PRMT3, LGR4-AS1, DCDC1, DNAJC24, AL035078.3, TCP11L1, HIPK3, NAT10, ELF5, TRIM44, PRR5L, IFTAP, RAG2, LRRC4C, ENSG00000246250, ALKBH3, ALKBH3-AS1, AC087521.3, LINC02716, CRY2, PHF21A, MDK,
F2, MADD, MADD-AS1, MTCH2, NUP160, SLC43A3, TIMM10, UBE2L6, SERPING1, GLYAT, GLYATL1-AS1, PATL1, MRPL16, TMEM109, TMEM109-DT, TMEM216, SAXO4, TMEM258, FEN1, MIR611, FADS1, FADS3, BEST1, EEF1G, ENSG00000289562,
ROM1, EML3, UQCC3, STX5, MARK2, COX8A, ENSG00000256100, OTUB1, VEGFB, AP001453.1, LOC102723878, LINC02724, MIR194-2HG, ARL2, ARL2-SNX15, CDCA5, ZFPL1, TM7SF2, AP003068.1, SYVN1, DPF2, NEAT1, ENSG00000278050, ENSG00000289883, MASCRNA,
SART1, RAB1B, ENSG00000254762, RIN1, AP001107.5, CCS, CCDC87, RBM4, SPTBN2, LRFN4, AP001885.3, PPP1CA, CDK2AP2, ENSG00000289343, GSTP1, CHKA, ENSG00000255236, KMT5B, IGHMBP2, MRPL21, FADD, DHCR7, NADSYN1, LOC124902815, DNAJB13,
AP003717.4, ENSG00000255326, MOGAT2, DGAT2, DGAT2-DT, THAP12, GVQW3, RSF1, KCTD14, LOC124902723, CREBZF, RAB38, MIR3166, CHORDC1, ENSG00000280367, DCUN1D5, CASP1, ENSG00000255221, ENSG00000290797, ALKBH8, AP002433.1, POGLUT3, ARHGAP20, ENSG00000288097, PIH1D2,
NKAPD1, ZW10, APOC3, PAFAH1B2, ENSG00000254678, PCSK7, RNF214, UBE4A, BCL9L, MIR4492, UPK2, VPS11, LOC124902769, DRC12, C1QTNF5, MFRP, SORL1-AS1, AP000755.1, HYLS1, ST3GAL4, NFRKB, PRDM10, PRDM10-DT, APLP2, ENSG00000279711,
SLC6A12, AC005865.2, ENSG00000291189, PARP11, ENSG00000272921, AKAP3, NDUFA9, ENSG00000255639, ENSG00000276718, IFFO1, RPL37P20, SLC2A14, ENSG00000290484, RPS20P28, RIMKLB, KLRD1, MAGOHB, ENSG00000255790, AC008115.1, DDX47, RPL37AP9, PLBD1, PLBD1-AS1, DERA, RECQL,
GOLT1B, LDHB, ENSG00000285854, SOX5, KRAS, FAM133GP, PPFIBP1, MRPS35, ENSG00000256377, DDX11, DDX11-AS1, SINHCAF, ENSG00000257718, SLC2A13, PLEKHA8P1, ARID2, ENSG00000289229, SLC38A1, SLC38A4-AS1, RAPGEF3, SLC48A1, ASB8, ADCY6, ADCY6-DT, DDX23,
TUBA1C, ENSG00000258101, SMARCD1, ENSG00000271490, DAZAP2, TMDD1, ACVRL1, ACVR1B, TAMALIN, NR4A1, ENSG00000241146, ESPL1, PFDN5, ENSG00000288663, AC023794.6, SMUG1, ITGA5, ENSG00000179899, BLOC1S1, ENSG00000258311, DGKA, ESYT1, AC034102.6, AC024884.2, SNORD59A,
ZBTB39, NAB2, MIR616, AC025165.4, CTDSP2, LINC03235, LRIG3, SLC16A7, USP15, MIR6125, RXYLT1, HMGA2, HELB, AC073530.1, SAXO6, ENSG00000251301, CPSF6, YEATS4, FRS2, BEST3, NAP1L1, MIR618, AC091214.1, SLC6A15, AC079598.1,
AC073655.3, ENSG00000279148, GAS2L3, ARL1, CHPT1, AC010205.1, NUP37, IGF1, TDG, ENSG00000288744, AC089985.1, SLC41A2, NOPCHAP1, APPL2, AC078874.1, TCP11L2, SART3, ENSG00000257221, SSH1, KCTD10, UBE3B, FAM222A-AS1, TCHP, ANAPC7, ERP29,
HECTD4, SDS, AC125603.3, ENSG00000290033, VSIG10, AC026367.3, LOC105370024, RNU4-2, PLA2G1B, AC069234.3, MIR4700, OASL2P, RNF34, AC084018.2, SETD1B, ENSG00000289831, VPS37B, RILPL2, SNRNP35, AACS, AC079949.3, AC148477.10, MPHOSPH8, EEF1AKMT1, XPO4,
SGCG, MIPEP, PCOTH, RPL21, ENSG00000234772, ENSG00000275294, UBL3, ENSG00000232117, ENSG00000225039, ALOX5AP, RFC3, DCLK1, EXOSC8, SUPT20H, COG6, RLIMP1, KBTBD6, KBTBD6-DT, KBTBD7, ENSG00000289852, TSC22D1, ENSG00000225727, LOC105370185, SLC25A30, ENSG00000251015,
LCP1, ENSG00000176124, ENSG00000275559, ENSG00000276089, AL137060.3, ATP7B, ALG11, UTP14C, PCDH9, BORA, MZT1, ENSG00000223458, KCTD12, AC000403.1, CLN5, ENSG00000283208, FBXL3, MYCBP2-AS1, GPC6, AL354811.1, CLDN10-AS1, RAP2A, AL442067.3, SLC15A1, DOCK9,
CLYBL, TEX30, BIVM, BIVM-ERCC5, CARS2, PRECSIT, LAMP1, ADPRHL1, TEP1, EGILA, ENSG00000136315, RNASE2, ENSG00000259003, ENSG00000259054, ABHD4, AC243965.2, OXA1L, OXA1L-DT, MMP14, PSMB5, DHRS4L2, EMC9, MDP1, ENSG00000260669, HEATR5A,
HEATR5A-DT, NUBPL, ENSG00000257155, RNU6-8, SEPTIN7P1, CLEC14A, LOC112268136, MIA2, PRPF39-DT, FKBP3, AL139099.1, KLHDC2, SOS2, CDKL1, AL359397.1, MAP4K5, ENSG00000258711, FRMD6, GNG2, RTRAF, DLGAP5, KTN1, AP5M1, EXOC5, PSMA3,
DAAM1, LRRC9, AL133299.1, PPM1A, MTHFD1, ENSG00000234911, AL139022.2, ENSG00000289208, ACTN1, ACTN1-DT, AL391262.1, EXD2, SIPA1L1-AS1, AC005280.1, RIOX1, DNAL1, ISCA2, FCF1, AREL1, YLPM1, EIF2B2, NEK9, AL049780.2, ANGEL1, ENSG00000289347,
POMT2, ENSG00000284959, AL136040.2, PTPN21, TTC8, CAP2P1, FOXN3, RN7SKP107, LINC02321, PPP4R3A, CPSF2, NDUFB1, LYSET, MOAP1, ENSG00000259066, GLRX5, SNHG10, SETD3, CCNK, YY1, ENSG00000258504, AL157871.6, ANKRD9, TRAF3, LBHD2,
EXOC3L4, ENSG00000259717, COA8, ENSG00000256500, CEP170B, MTA1, MTA1-DT, LOC283683, ENSG00000277755, ENSG00000248334, GOLGA8M, SLC12A6, CDIN1, ENSG00000288808, EIF2AK4, ENSG00000259409, BAHD1, RPUSD2, VPS18, CHAC1, OIP5, NUSAP1, AC073657.1, PLA2G4E-AS1, HAUS2,
LRRC57, ENSG00000285942, MAP1A, SERINC4, HYPK, RNU1-78P, ENSG00000259354, BLOC1S6, ENSG00000260170, AC090527.3, SEMA6D, SPPL2A, DMXL2, MAPK6, LEO1, BCL2L10, ENSG00000259709, ATOSA, NEDD4, RFX7, MNS1, ENSG00000289948, AC084781.1, AC084781.2, ADAM10,
ANXA2, TLN2, TPM1, RPS27L, DAPK2-AS1, CSNK1G1, TRIP4, ZNF609, OAZ2, ANKDD1A, RASL12, CILP, DIS3L, TIPIN, AC013564.1, SMAD3, CALML4, CLN6, GLCE, PAQR5, RPLP1, UACA, SENP8, ADPGK-AS1, STOML1,
PML, CYP11A1, ENSG00000261821, AC090826.2, SCAMP2, ENSG00000260483, PTPN9, ENSG00000260235, CIMAP1C, TSPAN3, HYKK, PSMA4, CHRNA5, UBE2Q2P6, ENSG00000290946, RPS17, ENSG00000278013, ENSG00000284803, NMB, PDE8A, ENSG00000291212, MIR9-3HG, WDR93, PEX11A, MESP2,
SEMA4B, GDPGP1, CIB1, ENSG00000284626, ENSG00000275674, CRTC3, RCCD1, ENSG00000258384, VPS33B, VPS33B-DT, AC068831.6, ENSG00000284946, SV2B, AC127520.1, RGMA, ENSG00000258895, NR2F2-AS1, ENSG00000259205, LOC102723335, ENSG00000259579, DDX11L10, ENSG00000226942, DECR2, WDR90, ENSG00000228201,
Z92544.2, UBE2I, AC120498.9, TELO2, MAPK8IP3, TBL3, ENSG00000277602, NHERF2, PKD1, MIR3180-5, TRAF7, SNORD60, SNHG19, ENSG00000281010, RNPS1, ENSG00000260778, TEDC2, ENSG00000260874, ELOB, AC092117.1, PAQR4, LOC124900372, AC108134.2, ZNF597, LINC01569,
PAM16, CDIP1, DNAAF8, ANKS3, ZNF500, HAPSTR1, CLEC16A, LITAF, ZC3H7A, AC010654.1, SNX29, NPIPB2, MRTFB, PKD1P6, AC126763.1, MIR3180-4, MIR6506, ITPRIPL2, ENSG00000261427, ENSG00000261759, SYT17, LOC124903658, TMC5-AS1, IQCK-AS1, REXO5,
UQCRC2, AC092119.2, PALB2, DCTN5, TNRC6A, ENSG00000262587, LCMT1P1, AC133552.5, CLN3, ENSG00000261832, SULT1A2, SULT1A1, ATXN2L, AC145285.3, ENSG00000291188, KIF22, TAOK2, AC093512.1, ENSG00000273724, SMG1P5, ZNF768, ENSG00000278922, PHKG2, RNF40, CFAP119,
ORAI3, BCKDK, FUS, AC026471.4, GPT2, ABCC11, CNEP1R1, HNRNPA1L3, IRX5, ENSG00000289307, MMP2, ENSG00000291095, NUP93, NUP93-DT, RSPRY1, ADGRG1, CSNK2A2, GOT2, ENSG00000245768, TK2, AC018557.3, CIAO2B, CES2, PLEKHG4, CTCF,
LOC100505942, ACD, PARD6A, CENPT, NRN1L, PSMB10, DPEP2, DUS2, DDX28, AC020978.4, SLC7A6, SLC7A6OS, PRMT7, NIP7, COG8, CYB5B, NQO1-AS1, NOB1, AARS1, PHLPP2, AC009097.4, HPR, PMFBP1, AC009075.1, RFWD3,
TMPOP2, WDR59, BCAR1, TMEM170A, ENSG00000261717, ENSG00000279476, HSBP1, CDH13-AS2, ENSG00000288849, TAF1C, ZDHHC7, KIAA0513, ENSG00000289551, GSE1, RNU1-103P, MAP1LC3B, CYBA, SNAI3-AS1, GALNS, RNU6-430P, CDK10, LINC02166, MC1R, URAHP, TIMM22,
YWHAE, TLCD2, DPH1, HIC1, ENSG00000279340, SRR, HASPIN, NCBP3, MED11, MINK1, SLC16A13, SLC2A4, PLSCR3, RNF227, CNTROB, TRAPPC1, ENSG00000279174, ENSG00000288993, CTC1, ENSG00000289984, TMEM220, TMEM220-AS1, ENSG00000285220, TRIM16, ENSG00000227790,
ENSG00000290377, UBB, ZNF624, AC098850.2, FLCN, ENSG00000264187, AC020558.2, DRG2, SMCR8, TOP3A, EVPLL, ENSG00000154874, ENSG00000291090, ENSG00000262074, EPN2, MFAP4, TMEM97, SPAG5, ENSG00000227543, AC010761.4, ANKRD13B, ENSG00000263370, CPD, AC005562.1, ENSG00000248121,
ENSG00000290395, RNF135, MIR4733HG, UTP6, ENSG00000265293, MYO1D-DT, CCL8, SLFN12, LOC105371749, TADA2A, MRPL45, RNA5SP440, PIP4K2B, AC006441.1, MIR6779, ERBB2, GSDMA, SNORD124, MIR6884, MED24, WIPF2, RARA-AS1, NT5C3B, KLHL11, DHX58,
TUBG1, RETREG3, LINC00910, ARL4D, ETV4, WHSC1L2P, LSM12, G6PC3, ATXN7L3-AS1, EFTUD2, DNAAF19, FAM187A, GFAP, MAP3K14, ENSG00000291175, GOSR2, ENSG00000261886, ENSG00000262633, KPNB1, SCRN2, PNPO, ENSG00000234494, COPZ2, MIR152, NFE2L1,
NFE2L1-DT, SNF8, ENSG00000289021, SLC35B1, AC015795.1, AC002401.4, H1-9P, LOC105371824, AC091062.1, MBTD1, UTP18, ENSG00000263096, MSI2, SEPTIN4-AS1, TRIM37, LOC124904039, YPEL2, HEATR6, ENSG00000267416, LOC100996660, AC025048.7, ENSG00000267678, AC005746.1, ENSG00000289293, MARCHF10-AS1,
AC005972.3, CYB561, STRADA, TCAM1P, PRR29, ERN1, ENSG00000289957, POLG2, GNA13, MAP2K6, SOX9-AS1, ENSG00000227036, ENSG00000266501, VCF1, MTNAP1, TTYH2, MGC16275, LOC107985074, CD300LD, RAB37, ENSG00000270993, CDK3, EXOC7, RNF157-AS1, CYGB,
AC015802.5, ENSG00000267084, JMJD6, METTL23, MIR636, AC111182.2, ENSG00000289922, USP36, ENSG00000279339, CBX8, CBX4, AC120024.1, TEPSIN, NDUFAF8, MCRIP1, PCYT2, DUS1L, AC129510.1, AC132872.1, LINC01970, CYBC1, WDR45B, ENSG00000279613, ENSG00000176912, ZBTB14,
AP005210.2, ANKRD12, NDUFV2-AS1, VAPA, AC006238.1, GNAL, ENSG00000267480, CEP76, PSMG2, SEH1L, CEP192, ENSG00000266969, ENSG00000267239, ZNF519, ESCO1, MIR1-2, GATA6, GATA6-AS1, RBBP8, AC090912.1, MIR4741, NPC1, OSBPL1A, ENSG00000265888, RN7SKP44,
CCDC178, ZSCAN30, ZNF271P, AC011815.1, RMP24, ENSG00000278986, ELP2, MOCOS, AC015961.1, EPG5, C18orf32, AC100778.3, MIR1539, CXXC1, SMAD4, ENSG00000289868, MEX3C, ENSG00000264296, LOC105372126, ATP8B1, ENSG00000267396, AC090409.1, RELCH, PIGN, ENSG00000278971,
CYB5A, AC090398.2, ENSG00000266256, ZNF236, ENSG00000266844, AC125437.1, ADNP2, MIER2, RNF126, AC004156.1, RNU6-2, GPX4, CIRBP-AS1, KLF16, CSNK1G2, PLEKHJ1, SF3A2, MIR6789, AC005258.2, AC092068.1, DOHH, HMG20B, CREB3L3, SEMA6B, TIPE1,
LOC105372253, ZNF557, MBD3L3, INSR, ARHGEF18, ENSG00000267852, EVI5L, MAP2K7, AC010336.1, TIMM44, AC010336.8, NFILZ, ZNF317, ZNF559, ZNF559-ZNF177, ZNF266, ENSG00000287275, ZNF561, ZNF561-AS1, SHFL, PPAN, PPAN-P2RY11, ICAM1, KEAP1, YIPF2,
TIMM29, SMARCA4, LDLR, ENSG00000267082, RGL3, ZNF833P, ZNF136, ZNF442, ENSG00000230310, WDR83OS, ENSG00000269590, DHPS, ENSG00000285589, TNPO2, PRDX2, THSD8, DNASE2, IER2, AC011446.3, ENSG00000267598, ZSWIM4, DCAF15, ADGRL1, ADGRE5, DDX39A

Transcription factor: PPARG (peroxisome proliferator activated receptor gamma)
